Organism: Homo sapiens
Source: Harmonizome dataset CCLE Cell Line Gene CNV Profiles
Set type: cell line
Association: gene-cell line associations by copy number variation of gene across cell lines
Measurement: copy number variation by microarray

High copy number (1436):
GJC1, ADAM11, NMT1, FZD2, DCAKD, KIF18B, DBF4B, HIGD1B, EFTUD2, GFAP, DNAAF19, C1QL1, GALR2, SRP68, LINC00662, MIRLET7G, MIR135A1, GLYCTK, WDR82, ITIH1, GLT8D1, SNORD19, SNORD69, NEK4, GNL3,
SNORD19B, SPCS1, BAP1, DNAH1, PHF7, NISCH, SEMA3G, TNNC1, RFT1, STIMATE-MUSTN1, STIMATE, MUSTN1, ITIH3, ITIH4, PPM1M, TRIM21, NT5DC2, UQCC5, STAB1, PRB2, PLCD3, MIR190A, PART1, CCDC43, MEIOC,
DEPDC1B, TLN2, PPIB, SNX22, SNX1, PRSS22, PRSS33, PRSS41, ZG16B, PRSS30P, PRSS21, ZNF213, ZNF205-AS1, ZNF205, ZSCAN10, PAQR4, PKMYT1, KREMEN2, FLYWCH1, GREP1, FLYWCH2, URI1, TRIM47, TRIM65, MRPL38,
FBF1, EVPL, CDK3, MIR4738, GALK1, H3-3B, MECOM, SORCS2, OR52B4, PBRM1, GPRIN1, FAM193B, TMED9, PDLIM7, DDX41, DOK3, SNCB, MIR4281, EIF4E1B, TSPAN17, DBN1, PFN3, F12, GRK6, SLC34A1,
PRR7-AS1, PRR7, RGS14, LMAN2, MXD3, PRELID1, RAB24, CIAO2A, PCYT1A, LINC00885, TM4SF19, DYNLT2B, TM4SF19-DYNLT2B, RNF168, UBXN7, SLC51A, ZDHHC19, SMCO1, TNK2, WDR53, OR52E8, TMPPE, SUSD5, CRTAP, FBXL2,
IL32, LOC100128770, BICDL2, THOC6, MMP25, TNFRSF12A, HCFC1R1, CLDN9, CLDN6, ELOVL7, C20orf144, NECAB3, E2F1, ACTL10, SNTA1, CBFA2T2, NOL11, SNORA38B, CEACAM20, PVR, CEACAM22P, MIR4531, CEACAM19, CEACAM16, IGSF23,
TPM1, CSNK1G1, C19orf12, POP4, GLB1, TRIM71, CCR4, UVSSA, ASPNAT, MAEA, LETM1, UQCRFS1, WBP2, UNC13D, TEN1-CDK3, ACOX1, TEN1, UNK, ITGB4, TSEN54, CASKIN2, TMEM94, LLGL2, SAP30BP, ERLN,
MYO15B, SMIM5, RECQL5, RPS5, UIMC1, FGFR4, ZNF346, HK3, NSD1, CRIPAK, PRB1, ZNF341, CMTM7, CMTM8, DYNC1LI1, CMTM6, CNOT10, SCARNA22, MIR943, NELFA, NICOL1, NSD2, CDK5RAP1, UNC5A, LOC284395,
VSTM2B, FCN1, OR52N1, PHF20, POLN, PLEKHF1, ROMO1, LINC00906, LOC100505835, OLFM1, RALY, MIR4755, CHMP4B, EIF2S2, REXO1L1P, RBM39, FAM53A, TMEM129, SLBP, PXMP4, PITPNC1, LOC401557, SPAG4, CPNE1, RBM12,
NFS1, HMGB3P1, ACSS2, TP53INP2, NCOA6, EIF6, SACK1C, MMP24, MYH7B, MIR499A, MIR499B, GSS, PROCR, EDEM2, OR52N5, LSM14A, ZNF221, MEFV, OR1F2P, ZNF200, OR1F1, SNORA23, IPO7, TIGD7, ZNF263,
ZNF75A, LINC00921, ADM, ERCC1, POLR1G, KANK1, ZNF155, ZNF284, ZNF222, ZNF223, RIC3, LMO1, ZNF234, GPR160, SAMD7, LOC100128164, SEC62, LRRIQ4, LYVE1, MTRNR2L8, MIR4485, RNF141, LRRC34, AMPD3, TUB,
EIF3F, NLRP10, OR10A6, OR10A3, PHC3, GGA3, MRPS7, LOC100287042, MIF4GD, HBM, HBA1, HBA2, HBQ1, DENND5A, MAP1LC3A, MIR644A, DYNLRB1, LOC100379224, ZNF225, ZNF224, FER1L4, ERGIC3, ZNF45, LOC100505715, ZNF404,
ZNF143, LOC644656, GGT7, CTR9, SNORD97, EIF4G2, GDF5, UQCC1, PIGU, CEP250, KLC3, MARK4, BLOC1S3, EXOC3L2, CKM, ERCC2, TRAPPC6A, CLASRP, GEMIN7, ZNF296, PPP1R37, NKPD1, CEBPA-DT, ZBED5, KCTD15,
CEBPG, PEPD, ZBED5-AS1, TRPC4AP, FAAP24, MRPS2, PLAAT5, PAEP, PIERCE1, PPP1R26-AS1, LCN1, OBP2A, PPP1R26, LINC01502, CAMSAP1, LCN9, GLT6D1, SOHLH1, KCNT1, CHST8, KCNJ11, ABCC8, USH1C, NCR3LG1, LINC02907,
MIR3678, FBXO45, GRB2, CSNK2A3, WEE1, RPS13, OR7E14P, PIK3C2A, C11orf58, ZNF230, PPP1R13L, LRRC31, OR5P3, IRAG1-AS1, CCNE1, IRAG1, ETHE1, ZNF428, SRRM5, ZNF575, ZNF576, CADM4, IRGC, OR5E1P, ZNF283,
PLAUR, IRGQ, PINLYP, XRCC1, LOC283299, SLC25A19, TMEM41B, C20orf173, BTLA, APOC4-APOC2, RELB, APOC4, APOC1P1, APOC2, CLPTM1, FGFR3, TACC3, APOC1, SLC7A10, CEBPA, LRP3, ASIP, LYPD3, PHLDB3, CEP89,
GPATCH1, RHPN2, SRRM2-AS1, SRRM2, ELOB, TEX101, ITCH, UBAC1, PLEKHA7, PRG1, CD177, RBMXL2, ZNF214, NLRP14, NUCB2, RRP8, TIMM10B, DNHD1, OR6A2, OR2AG1, OR10A2, OR10A4, ILK, ARFIP2, OR2D2,
TAF10, OR2AG2, MRPL17, DCHS1, TPP1, GVINP1, OR10A5, HPX, SMPD1, APBB1, SERPINA3, SERPINA4, SERPINA5, SERPINA13P, SERPINA11, LOC440028, SBF2-AS1, KCNN4, SMG9, LYPD5, RBM7, MYNN, TERC, ACTRT3, ATG3,
APOE, BORCS5, WDR88, DDX24, OTUB2, ASB2, CCDC197, FAM181A, FAM181A-AS1, IFI27, IFI27L1, IFI27L2, PPP4R4, SERPINA10, SERPINA6, AHCY, SERPINA1, SNORA3A, RPL27A, SNORA3B, TRIM66, ASCL3, AKIP1, C11orf16, TBPL1,
TMEM9B, TCF21, LINC01312, NRIP3, SERPINA12, ZNF507, LOC400684, MOB2, SYT9, TDRD12, NUDT19, ANKRD27, RGS9BP, SLC7A9, PDCD5, SERPINA9, SWAP70, OLFML1, OR2D3, ZNF215, OR56A1, OVCH2, CYB5R2, CXCL17, CNFN,
LIPE, CIC, PAFAH1B3, MEGF8, TMEM145, PRR19, LINC03103, OR56B4, TRIM3, CYP2A13, CYP2F1, B9D2, EXOSC5, TMEM91, MIR4299, CNGA4, C11orf42, FHIP1B, OR52B2, OR52W1, LGALS4, LGALS7B, LGALS7, CAPN12, SNX19,
COPB1, PSMA1, CALCB, CYP2G1P, CAVIN3, PSG7, TOMM40, NECTIN2, NNMT, C11orf71, DENND2B, STK33, SCUBE2, KRT8P41, MIR5691, SLC2A12, CBLC, BCAM, DPY19L3, PSG2, OR52L1, OR56A4, PPFIBP2, GSK3A, ERF,
ZNF526, DEDD2, GRIK5, ZNF574, CEACAM1, CEACAM8, MIR4323, LOC100505622, POU2F2, B3GNT8, BCKDHA, ERICH4, DMAC2, CEACAM7, AXL, HNRNPUL1, CCDC97, TGFB1, CYP2S1, HNRNPL, ECH1, RINL, ACTN4, PIPSL, LOC100133091,
NFRKB, TMEM45B, APLP2, GALNT18, ADAMTS15, ST14, INSC, PRDM10-DT, OR56B1, OR52I2, OR52I1, OR52N4, TRIM68, ADAMTS8, ZBTB44, SGK1, TRIM34, HMGA1P7, OR51G2, OR51G1, OR51T1, OR52K1, OR52K2, SOX6, OR52D1,
OR51F2, OR52R1, OR51F1, OR51S1, PTH, HTR3A, TRIM5, CALCA, CYP2R1, TRIM22, OR51A7, UBQLN3, UBQLNL, OR52H1, PDE3B, OR52B6, BCL3, TFRC, NOL6, ZBTB16, PSG6, CYP2B6, RABAC1, ATP1A3, OR52E2,
OR52A1, OR52A5, LYPD4, DMRTC2, ARHGEF1, RPS19, CD79A, PSG11, OR56A3, OR56A5, PSG3, CEACAM5, CEACAM3, OR5P2, OR52M1, CEACAM21, CEACAM4, OR51B6, OR51B2, OR51M1, OR51B4, OR51Q1, HBD, HBBP1, HBE1,
OR51V1, HBB, OR51I1, SIRT2, MIA-RAB4B, RAB4B-EGLN2, EGLN2, RAB4B, MIA, TMEM132C, PRDM10, SBF2, TMPRSS5, CLDN25, ZW10, PLCE1, HTR3B, VSIG10, PEBP1, RRAS2, MMP26, OR51L1, RFC5, WSB2, OR52J3,
PSG1, ZNF536, NUMBL, COQ8B, SUGT1P1, ANKRD18B, AKAP7, SMLR1, EPB41L2, NFKBIB, CCER2, USP28, ACP7, FBXO17, MRPS12, SARS2, FBXO27, ITPKC, ACTMAP, SUDS3, SNRPA, OR51I2, HBG2, OR51E2, OR51D1,
TSHZ3, OR51E1, CYP2A6, C11orf40, ARG1, BMAL1, BTBD10, OR52E6, FAR1, OR52N2, KSR2, CCN2, CTAGE9, MED23, OR2A4, ENPP3, SPON1, NKX6-1, DKK3, MIR34A, OR51B5, ELMOD3, CAPG, ST3GAL5, SH2D6,
VAMP8, IFNL3, SYCN, NCCRP1, PAK4, IFNL2, CYP2B7P, CEACAM6, PCAT19, HBG1, KDM1B, ATP5MC2, CALCOCO1, MIR4301, ANKK1, SDHAP1, DRD2, TTC12, NCAM1-AS1, GPR157, ENPP1, EYA4, PSG5, ANXA2P2, PTENP1,
SETMAR, USP47, LOC284950, ATOH8, PRSS3, GNLY, SFTPB, VAMP5, TMEM150A, C2orf68, RNF181, USP39, MAT2A, LOC100630918, GGCX, IFNL1, MICAL2, SPOCK2, DNAJB12, ANAPC16, TPMT, NHLRC1, PRH1-PRR4, TMEM201, CDS1,
CBX5, MIR3198-2, SMUG1, HNRNPA1, NFE2, LINC02381, MIR4790, HOXC9, HOXC8, HOXC6, MIR196A2, LOC100240735, HOXC13-AS, HOTAIR, LOC100240734, HOXC11, HOXC10, HOXC13, HOXC12, ATF7, LOC100652999, NCAM1, SLC2A5, SLC2A7, FAM20A,
ARL8B, EDEM1, PRKAR1A, MIR635, SLC16A6, WIPI1, ARSG, MIR548A1, SNORD67, PARVA, PSG8, LOC440461, WDFY3-AS2, PSMD12, MICU1, SUMF1, LRP4, LRP4-AS1, GPR84, MIR148B, CA6, CHST3, HBZ, DDIT4, ASCC1,
BLVRB, CYP2A7, EGOT, MIR615, FLJ12825, HOXC5, HOXC4, HELZ, BHLHE40-AS1, BHLHE40, CCKBR, RNF144B, MIR5582, MIR4676, AMZ2, SNORD121A, HS2ST1, UBE2R2, ZNF385A, COPZ1, CACNG5, TAOK3, SERTAD3, PDE4D, WDFY3,
PIK3CD-AS1, KPNA2, CLSTN1, LINC00958, LINC00674, EEF1A1, SLC17A5, ITPR1, RASSF10, DEK, TENM3, LTBP4, CHRM4, DGKZ, MIR4688, MDK, MIR3160-1, MIR3160-2, TEAD1, UBAP2, PACSIN3, ARFGAP2, SERTAD1, HIPK4, PRX,
PLD3, PIK3CD, SELENOF, COLQ, MIR4270, METTL6, EAF1, HARBI1, HACL1, SHKBP1, MCU, RBMS2, SH3BP5-AS1, COL6A4P1, NR2C2, CAPN7, RBSN, FGD5-AS1, MRPS25, SH3BP5, CKAP5, CACNG4, ENO1-AS1, ENO1, FGD5,
GLS2, MYBPC3, SPI1, C19orf47, MIR641, CCNP, TTC9B, LRRN1, H6PD, MTO1, C17orf58, BPTF, DDB2, NR1H3, ACP2, C3orf18, HEMK1, CISH, MAPKAPK3, MADD, ESR1, ZMYND10, NPRL2, CYB561D2, TMEM115,
MIR563, ATG13, AMBRA1, CSTPP1, SLC6A6, ZNF408, CCDC174, F2, LINC00606, ANKRD28, KIF13A, BTD, CACNG1, OR52E4, HRH1, ACTR8, SELENOK, XPC, LSM3, CHDH, CHCHD4, TMEM43, AKT2, MAP3K10, TRNT1,
CRBN, IL5RA, NAA80, HYAL3, IFRD2, HYAL1, TUSC2, HYAL2, NICN1, MIR885, GHRLOS, SEC13, GHRL, LINC00852, AMT, TCTA, APEH, MST1, DAG1, CACNA2D2, MST1R, MON1A, CDHR4, MUC4, ARHGAP1,
SPTBN4, RNF123, AMIGO3, GMPPB, INKA1, MIR5193, IP6K1, GRIP2, RBM5-AS1, SLC6A11, SLC6A1-AS1, LOC100289650, RBM6, FAM194C, IL17RB, PRKCD, SPATA12, CACNA2D3-AS1, FBL, LRTM1, LINC00312, BRK1, RNA5SP244, MIR183, MIR182,
MIR96, RASSF1, NRF1, GNAI2, LSMEM2, SEMA3B, BSN-DT, BSN, UBE2H, RHOA, ZNF829, MIR661, UBA7, RAD18, CAMKV, TRAIP, SPSB1, FGD5P1, WNT5A, SLC6A1, PDE12, EXOSC4, SSUH2, SHARPIN, MAF1,
CYC1, WDR97, GRINA, GPAA1, PARP10, SPATC1, OPLAH, HCRT, GHDC, KCNH4, TASOR, CAV3, OXTR, ZNF546, PSMC4, ZNF780A, ZNF780B, PSG10P, VGLL4, CCDC66, LHFPL4, HESX1, ASB14, TATDN2, ARHGEF3-AS1,
ESRG, IL17RD, LGALS14, CLC, LEUTX, DYRK1B, DENND6A, ARF4, CACNA1D, FANCD2OS, LOC401052, CIDECP1, FANCD2, HDAC11, WNT7A, NUP210, PCDH11X, CNTN4-AS2, GPX1, EMC3, PLEC, TPRXL, MKRN2, RBM5, LGALS17A,
HSPB9, KAT2A, RAB5C, DHX58, TAMM41, MROH1, NKIRAS2, HGH1, MKRN2OS, TSEN2, TMEM40, ATP2B2, TIMP4, PPARG, SYN2, APPL1, LOC100129935, LGALS13, SUPT5H, TIMM50, DLL3, EID2B, EID2, SELENOV, ZNF345,
TKT, ATG7, ZNF568, SRGAP3, MIR5010, LGALS16, IRAK2, PLEKHH3, CCR10, TUBG2, FBLN2, VHL, PRRT3-AS1, CRELD1, PRRT3, TUBG1, MARCHF7, CD302, HSD17B1, WDSUB1, THUMPD3-AS1, THUMPD3, SETD5, FBXW8, TADA3,
ARPC4, BRPF1, OGG1, CAMK1, SLC38A3, GNAT1, SEMA3F, ERC2-IT1, NAGLU, DNAJC7, CNP, ATP6V0A1, PLEKHG2, RPS16, ZNF385C, RPL32, SNORA7A, CAND2, GRM7, ZNF420, RAMP2-AS1, RAMP2, LRFN3, ZNF790-AS1, HCST,
TYROBP, CNTD1, VPS25, WNK4, COA3, ZNF790, DNAH12, NBR2, ZNF565, ZNF146, ARHGEF3, CLASP2, MTMR14, IQSEC1, CNTN4, CNTNAP1, STAT5B, CHL1, PSMC3IP, COASY, MLX, SLC25A33, LINC00620, CIDEC, JAGN1,
IL17RE, IL17RC, CPNE9, MIR4785, LOC728752, ARPC4-TTLL3, TTLL3, RPUSD3, ZNF573, TSLIG3C, RASGRP4, PABPC5, UBP1, CAVIN1, ARHGAP33, KRT14, KRT9, LOC644554, KRT13, LINC00974, ZFP30, KRTAP17-1, KRTAP16-1, ZNF567, WDR87,
LOC100631378, PROSER3, LIN37, HSPB6, U2AF1L4, PSENEN, IGFLR1, NFKBID, NPHS1, APLP1, KIRREL2, CLIP3, ALKBH6, STAT5A, SYNE4, SDHAF1, SLMAP, ZNF850, COX7A1, EFHC1, ZNF571, TRAM2, LOC730101, TMEM14A, PAQR8,
STAT3, RETREG3, ZNF260, LMCD1-AS1, GARRE1, EIF3K, DCP1A, ZNF566, BAZ2B, GMFG, LRFN1, MAP4K1, PTGES3L, RND2, VAT1, ZNF781, ZNF607, RUNDC1, RPL27, IFI35, FLNB, GRM2, TEX264, IQCF6, IQCF4P,
IQCF3, SPRED3, GGN, ZNF585A, KLHL11, PSMD8, ODAD4, KRT19, KRT15, PRODH2, KRT20, MIR4530, ZFP36, KRT38, LOC100505782, KRT36, KRT31, KRT37, KRT33A, KLHL10, KRT32, KRT35, MED29, PAF1, SAMD4B,
KMT2B, ZNF585B, LINC00696, DUSP7, ZNF383, IQCF5, IQCF1, IQCF2, TANC1, LOC284412, ZNF570, THAP8, POLR2I, BECN1, TBCB, CAPNS1, ZNF540, ZNF571-AS1, ZNF793, IL17A, MIR206, MIR133B, AARSD1, PTGES3L-AARSD1, IL17F,
MCM3, LINC00671, AOC2, AOC3, AOC4P, G6PC1, PSME3, DCAF1, PLA2R1, RBM15B, MANF, PDCD2L, UBTF, EZH1, CACNA2D3, GPI, LOC644189, ZFP82, KRTDAP, ABHD6, LMCD1, DNASE1L3, RYR1, LINC00904, DMKN,
TMEM147, LOC100506469, GAPDHS, SBSN, FCGBP, ZNF792, SCN1B, GRAMD1A, ZNF382, RAD54L2, ZNF461, ACLY, MIR5196, KRT12, CD22, FFAR1, ZNF302, UPK1A, UPK1A-AS1, ETV2, ZBTB32, COX6B1, NT5C3B, HPN, FXYD3,
GPR62, RRP9, PCBP4, ACY1, ABHD14A, PARP3, ABHD14B, RPL29, POC1A, FXYD7, FXYD1, LGI4, HPN-AS1, ABHD14A-ACY1, ZNF875, FAM187B, HAMP, USF2, SLC4A1, WDR62, KCTD6, CATSPERG, ACOX2, KCNK6, YIF1B,
C19orf33, EIF1, PPP1R14A, SPINT2, DPF1, KRTAP2-3, PDHB, RPP14, ZNF529, TMUB2, ATXN7L3, KRTAP4-1, KRTAP4-3, KRTAP4-2, KRTAP4-5, KRTAP4-4, KRTAP4-6, KRTAP9-1, KRTAP4-12, HROB, ASB16-AS1, ASB16, SCGB1B2P, SCGB2B2, WTIP,
SLC25A39, LOC400685, UBA2, SCGB2B3P, FFAR2, ATP4A, HAUS5, RBM42, MIR3938, KRTAP2-1, KRTAP2-2, KRTAP1-3, KRTAP1-1, KRTAP3-1, KRTAP1-5, ZNF30, KRT23, KRT39, KRT10, KRT28, KRTAP3-2, KRTAP3-3, KRT40, KRT10-AS1, ALAS1,
TWF2, TLR9, FKBP10, P3H4, FXYD5, ZNF569, ZNF527, KRTAP4-11, LSR, MAG, GAST

Low copy number (161):
RBAK-RBAKDN, MIR4656, TECPR1, AP5Z1, RADIL, RBAK, MMD2, FGF14, RNF216P1, PAPOLB, FOXK1, ADORA2A-AS1, SLC29A4, WIPI2, RBAKDN, BHLHA15, LMTK2, DPY19L2P2, PIK3R6, ZNF890P, RBM47, SATB2-AS1, SATB2, CARD11, TRERF1,
C1orf87, THRB-AS1, MIR4792, KCNC2, TNRC18, C2orf69, SDK1, UPB1, CSN3, H3C3, H2BC3, FGF14-AS2, CAMK2D, FGF14-IT1, FTCDNL1, ZNF257, FREM2, MAMDC2, LOC729732, EVI2A, EVI2B, OMG, KLF12, GPR158-AS1, DEFB119,
DEFB122, DEFB121, THNSL1, APBB1IP, DNASE1, THRB, DEFB116, DEFB115, GAD2, DEFB118, C6, ENKUR, MYO3A, NUBPL, FGF7P3, PRTFDC1, TRAP1, NF1, CREBBP, FRYL, ARHGAP21, SORBS2, TRG-AS1, NORAD, SCAND1,
CNBD2, AAR2, EPB41L1, CIMAP1B, GPR158, FKBP7, MYL9, RAB5IF, TGIF2-RAB5IF, SLA2, TGIF2, MIR1258, N4BP2, DSN1, IFT70A, PJVK, IFT70B, TTN-AS1, RBM45, CWC22, TEX26, BOK, NDRG3, AGPS, PLEKHA3,
PRKRA, UBE2E3, NUP35, NEUROD1, DLGAP4, DNAJC10, FRZB, LOC100130691, PDE11A, MIR4437, TTN, HNRNPA3, MTCL2, MIR3128, NFE2L2, ZNF716, POU6F2-AS1, TTI1, CFAP144P1, GUSBP10, ITPRID2, NCKAP1, ADIG, LOC100287792, LOC646999,
YAE1, TLDC2, RPRD1B, GPR141, EPDR1, SFRP4, STARD3NL, RALA, CCT6A, SNORA15, PSPH, FKBP9P1, TGM2, VPS41, BPI, MOB4, MARS2, RFTN2, SNORA71D, SNORA71C, SNORA71A, SNORA71E, SNHG17, SNORA71B, SNORA60,
SNHG11, RALGAPB, C2orf66, GTF3C3, LOC100130452, ITGA4, FZD1, LOC100130849, DUSP19, MROH8, PPP1R1C

Set: FUOV1
